LINC02087
Homo sapiens, Enrichr library lncHUB lncRNA Co-Expression

Set type: genes whose expression correlates most with the named gene across public RNA-seq samples
Resource: https://amp.pharm.mssm.edu/lnchub/

Genes (100):
CGB1, REDIC1, C1orf146, OR51B5, MAGEC3, MAGEB1, KRT28, FTHL17, NAA11, HDGFL1, CGB2, TBPL2, HSF2BP, TCL1B, NLRP9, MAGEB3, DDX4, RHOXF2B, ADAD1, CT47B1, PAGE5, PAGE2, REC114, CT47A4, CT47A6,
FAM9B, PANX3, CT47A11, SLCO6A1, TUBA3C, CGB8, RBM46, RFPL4B, DNAJC5G, RNF17, PPP4R3C, SSX2B, CT47A7, DDX53, CGB3, CGB5, RHOXF2, GOLGA6C, COX7B2, CGB7, CT47A9, SLC35G3, DCAF4L1, NR6A1, SSX2,
MOS, C1orf232, OR4K2, FMR1NB, APOH, CT47A1, SPMIP9, LUZP4, GOLGA6B, CPEB1, VCX2, NGDN, DAZL, GTSF1, PAGE3, SSX7, CT47A5, TMEM225, SLC35G4, GOLGA6D, OTOP1, NANOS3, TEX29, HBE1, DCAF4L2,
ANHX, CT47A2, ZNF534, RBMXL3, TAAR5, GC, ZAR1L, CT47A3, CT47A12, ZNF560, NPAP1, TSPYL6, TPTE, PIWIL2, SSX1, SSX3, PAGE2B, CT47A8, SPATA31D1, CYLC2, CT47A10, RPL10L, KLHL33, GDPD4, XAGE5
